# Hbv Coinfection

Organism: Homo sapiens
Source: Harmonizome dataset DisGeNET Gene-Disease Associations
Set type: disease
Association: gene-disease associations curated from genetic association studies
Measurement: genetic association by data aggregation from genome-wide association and other genetic association studies

Genes (11):
- AGRP (agouti related neuropeptide)
- GPT (glutamic--pyruvic transaminase)
- IFNA1 (interferon alpha 1)
- FBL (fibrillarin rRNA 2'-O-methyltransferase)
- ARTN (artemin)
- ALX1 (ALX homeobox 1)
- RAB11FIP3 (RAB11 family interacting protein 3)
- EXT1 (exostosin glycosyltransferase 1)
- IFNA13 (interferon alpha 13)
- TRAF4 (TNF receptor associated factor 4)
- IL18 (interleukin 18)

Link: https://www.disgenet.org/browser/0/1/0/C2242656
